clarithromycin
Homo sapiens, DSigDB

Evidence: ChEMBL activity

Targets (5):
- CYP2D6 (cytochrome P450 family 2 subfamily D member 6 (gene/pseudogene))
- CYP2C9 (cytochrome P450 family 2 subfamily C member 9)
- CYP1A2 (cytochrome P450 family 1 subfamily A member 2)
- F2RL1 (F2R like trypsin receptor 1)
- CYP2C19 (cytochrome P450 family 2 subfamily C member 19)
